# Metabolic Syndrome X

Organism: Homo sapiens
Source: Enrichr library DisGeNET
Set type: genes associated with a disease
Resource: https://www.disgenet.org

Genes (547):
ABCA1, ABCB11, ABCB6, ABCG1, ABCG2, ABCG5, ABCG8, ABHD6, ACACB, ACAD8, ACADVL, ACE, ACP1, ACSL1, ACSM1, ACSM2A, ACSM3, ACTB, ADA, ADAM28, ADAMTS13, ADIPOQ, ADIPOR1, ADIPOR2, ADM,
ADRA1A, ADRA2A, ADRA2B, ADRB2, ADRB3, AGPAT2, AGT, AGTR1, AGTR2, AHI1, AHR, AHSG, AKT1, AKT2, ALB, ALDH2, ANGPT1, ANGPT2, ANGPTL3, ANGPTL4, ANGPTL6, ANK2, APOA1, APOA2, APOA4,
APOA5, APOB, APOC1, APOC3, APOC4, APOE, APOH, APRT, AR, ARHGEF12, ARHGEF3, ARHGEF7, ARMC5, ATF3, ATG7, AZGP1, BCHE, BCL7B, BDNF, BEST1, BMAL1, BRAP, BRCA1, BSCL2, BSG,
BTN2A1, BUD13, C1QTNF5, C20orf181, C3, CA10, CAMK2B, CAPN10, CASP12, CAT, CAV1, CAVIN3, CBFA2T2, CCAR2, CCHCR1, CCL11, CCL2, CCL4, CCL4L1, CCL4L2, CCL5, CCN1, CCND1, CCR2, CCR5,
CD14, CD34, CD36, CD38, CD40, CD40LG, CD59, CDH13, CDH18, CDK5, CDKAL1, CEBPA, CEBPD, CETP, CFTR, CHDH, CHEK2, CHGA, CIDEA, CIDEC, CIITA, CLOCK, CNBP, CNR1, CNTF,
COL5A2, COMT, COX4I1, CP, CPT1A, CPT1B, CPT2, CRAT, CRP, CRY1, CRY2, CTBP1, CTCF, CTF1, CTLA4, CTNNA3, CUL7, CXCL8, CXCR6, CYBA, CYP11B2, CYP3A4, CYP4F2, DECR1, DIO2,
DPP4, DRD1, DRD2, DUSP9, DYRK1B, EDC4, EEF1A2, ENHO, ENPP1, ENTPD1, EPHX2, EPO, ESR1, ESR2, ETV3, F11R, F2, F5, FAAH, FABP1, FABP2, FABP3, FABP4, FADD, FADS2,
FAT1, FBN1, FFAR4, FGF19, FGF21, FGF23, FLAD1, FOXC2, FOXO1, FTO, G6PC2, G6PD, GALNT2, GC, GCG, GCK, GCKR, GCNT2, GH1, GHRL, GHS, GHSR, GIP, GIPR, GLRX2,
GNAS, GNAT3, GNB3, GNPDA2, GORASP1, GOT1, GOT2, GPER1, GPI, GPN1, GPT, GPX1, GRK2, GRN, GSTM1, GSTO1, GYS1, HAMP, HBEGF, HDAC3, HECTD4, HFE, HGF, HHEX, HLA-DRB1,
HMGA1, HMGB1, HMGCR, HMOX1, HNF1A, HNF4A, HP, HSD11B1, HSD11B2, HSPA5, HTR2A, HTR2C, HYCC1, ICAM1, IDE, IFI30, IFNG, IGF1, IGF1R, IGF2, IGF2BP2, IGFBP1, IGFBP2, IGFBP3, IGFBP5,
IL10, IL15, IL18, IL1A, IL1B, IL1RN, IL6, IL6R, IL6ST, INPPL1, INS, INSIG1, INSIG2, INSR, IRAK3, IRF1, IRS1, IRS2, ITGAX, JAK3, KL, KLF14, KRT16, KSR2, LBP,
LCAT, LCT, LDLR, LEP, LEPR, LGALS2, LGALS3, LINC01679, LIPC, LIPE, LIPG, LMNA, LOC102723407, LPAL2, LPIN1, LPL, LRP2, LRP6, LTA, MAPK11, MAPK14, MAPK3, MAPK8, MARCKS, MAX,
MC3R, MC4R, MED13, MIR1207, MIR126, MIR130A, MIR132, MIR144, MIR145, MIR155, MIR181D, MIR195, MIR221, MIR27A, MIR320A, MIR509-1, MIRLET7B, MIRLET7E, MKKS, MLXIPL, MME, MMP1, MMP8, MMP9, MPO,
MSC, MT-CO2, MT1B, MTHFR, MTM1, MTNR1B, MTOR, MTRR, MTTP, MUSK, MYD88, MYO10, MYO16, MZB1, NAMPT, NBR1, NEIL1, NFKB1, NLRP3, NOD1, NOD2, NOS2, NOS3, NPPA, NPY,
NPY5R, NR0B2, NR1H3, NR1H4, NR1I2, NR1I3, NR3C1, NR3C2, NRG3, NUCB2, OLR1, OSBP, OSBPL10, OSBPL11, P2RX7, PARL, PAX6, PCK1, PCK2, PCSK1, PCSK9, PDK4, PDX1, PDZK1, PER2,
PHF2, PIK3CA, PIK3CB, PIK3CD, PIK3CG, PIK3R1, PIK3R2, PIK3R4, PKD1, PLA2G2A, PLA2G4A, PLA2G6, PLA2G7, PLCB1, PLCB4, PLCG1, PLG, PLIN1, PLIN4, PNPLA2, PNPLA3, POLR2D, POMC, PON1, POTEF,
PPARA, PPARD, PPARG, PPARGC1A, PPARGC1B, PPIG, PPP1R12C, PPP1R13B, PPP4R3B, PRH1, PRH2, PRKAA1, PRKAA2, PRKAB1, PTGDS, PTGES2, PTGS2, PTPN1, PTPN2, PTX3, PYY, QRFP, RAG1, RAI1, RALYL,
RAPSN, RARRES2, RBM45, RBP4, REG1A, RELA, REN, RETN, RFC2, RGS2, RIN2, RIPK2, RNU1-1, RNU1-4, ROR1, RXFP4, SAT1, SCD, SCNN1A, SELE, SELENBP1, SELENOP, SERPINA1, SERPINA6, SERPINB2,
SERPINE1, SERPINF1, SFRP1, SGK1, SH3BP4, SHBG, SIK1, SIRT1, SIRT3, SIRT7, SLC14A2, SLC22A12, SLC25A37, SLC27A1, SLC27A4, SLC27A6, SLC2A5, SLC2A9, SLC35D3, SLC4A4, SLC6A4, SNAI1, SNRNP70, SOCS3, SOD2,
SPAG8, SPATA31H1, SPINK1, SRD5A2, SREBF1, SREBF2, SSRP1, STAB1, STAT3, STEAP4, SULT1E1, SYT1, TBC1D9, TBL1X, TBL1XR1, TBL1Y, TBX5, TCF7L2, TFAM, TFAP2B, TFE3, TFEB, TGFB1, THBS1, TIMP1,
TLR2, TLR4, TM6SF2, TM7SF2, TMBIM4, TMEM258, TNF, TNFRSF11B, TNFRSF1A, TNFRSF1B, TNMD, TOMM40, TP53INP1, TPD52, TPH2, TPM1, TPO, TRI-AAT9-1, TRIB3, TRIM37, TSLP, TUB, UCP1, UCP2, UCP3,
UGT1A1, USF1, UTS2, UTS2R, VCAM1, VDR, VEGFA, VPS51, VTN, VWF, WFS1, WNK1, WWOX, XBP1, XPR1, XRCC4, ZBTB16, ZBTB7C, ZFP36, ZNF410, ZNF512, ZPR1
